Organism: Homo sapiens
Source: Enrichr library DisGeNET
Set type: genes associated with a disease
Resource: https://www.disgenet.org

Genes (111):
ADAM8, AREG, BRAF, CCL5, CCR6, CCR7, CD14, CD163, CD40, CD40LG, CD44, CD47, CD58, CDH11, CDR3, CLU, COL2A1, CPB1, CPB2, CRP, CRYGD, CSF1, CSF1R, CSF2, CXCL8,
DCXR, DDR2, DKK1, DLL1, EDN1, F2R, F2RL1, FN1, FZD5, GADD45B, GPI, HLA-B, HLA-DRB1, HMGB1, ICAM1, IFNG, IL10, IL17A, IL18, IL1A, IL1B, IL1RN, IL2, IL3, IL34,
IL4, IL6, IL7, KITLG, LPIN2, MAGEE1, MAP2K1, MARCO, MBL2, MBL3P, MDM2, MMP13, MMP3, MT-CO1, MTX1, NFKB1, NGF, NOD2, NR1I2, PDE4A, PLAU, PLG, POMC, PRAP1, PRSS2,
PRTN3, PSMB6, PTGS1, PTPN11, PTPN22, PWAR1, SAA3P, SAAL1, SDC4, SERPINE1, SFRP1, SLC52A2, SOAT1, SPP1, STAT1, STAT3, STAT4, TAC1, TGFBI, THBS1, TNC, TNF, TNFAIP3, TNFRSF13B, TNFRSF8,
TNFSF13, TNFSF13B, TP53, TRAF1, TRAP, TYMP, VCAM1, VEGFA, VEGFC, XCL1, YY1

Set: Synovitis
